Gene set: TG(24:0/24:1(15Z)/20:4(8Z,11Z,14Z,17Z))
Species: Homo sapiens
Database: Harmonizome dataset HMDB Metabolites of Enzymes
Link: http://www.hmdb.ca/metabolites/HMDB47360
Set type: metabolite
Association: protein-metabolite associations by manual literature curation
Measurement: association by literature curation

Genes (34):
- APOA1 (apolipoprotein A1)
- APOA4 (apolipoprotein A4)
- APOA5 (apolipoprotein A5)
- APOB (apolipoprotein B)
- APOC3 (apolipoprotein C3)
- APOE (apolipoprotein E)
- CD36 (CD36 molecule (CD36 blood group))
- CEL (carboxyl ester lipase)
- CES1 (carboxylesterase 1)
- CETP (cholesteryl ester transfer protein)
- CPT1A (carnitine palmitoyltransferase 1A)
- CPT1B (carnitine palmitoyltransferase 1B)
- CPT2 (carnitine palmitoyltransferase 2)
- DGAT1 (diacylglycerol O-acyltransferase 1)
- DGAT2 (diacylglycerol O-acyltransferase 2)
- LIPA (lipase A, lysosomal acid type)
- LIPC (lipase C, hepatic type)
- LIPE (lipase E, hormone sensitive type)
- LIPF (lipase F, gastric type)
- LIPG (lipase G, endothelial type)
- LPL (lipoprotein lipase)
- MGLL (monoglyceride lipase)
- MOGAT1 (monoacylglycerol O-acyltransferase 1)
- MOGAT2 (monoacylglycerol O-acyltransferase 2)
- MOGAT3 (monoacylglycerol O-acyltransferase 3)
- MTTP (microsomal triglyceride transfer protein)
- P4HB (prolyl 4-hydroxylase subunit beta)
- PLB1 (phospholipase B1)
- PNLIP (pancreatic lipase)
- PNLIPRP1 (pancreatic lipase related protein 1)
- PNLIPRP2 (pancreatic lipase related protein 2 (gene/pseudogene))
- PNPLA3 (patatin like domain 3, 1-acylglycerol-3-phosphate O-acyltransferase)
- PNPLA4 (patatin like domain 4, phospholipase and triacylglycerol lipase)
- SLC27A1 (solute carrier family 27 member 1)
